Organism: Homo sapiens
Source: miEAA, miRWalk Diseases mature

microRNAs (1):
hsa-miR-1-3p

microRNA set: Constriction Pathologic
